transforming growth factor beta receptor activity, type I
Canis lupus familiaris, Gene Ontology annotations

Combining with a complex of transforming growth factor beta and a type II TGF-beta receptor to initiate a change in cell activity; upon binding, acts as a downstream transducer of TGF-beta signals.

Identifier: GO:0005025
Synonyms: type I TGF-beta receptor activity; type I TGFbeta receptor activity; type I transforming growth factor beta receptor activity
Parent terms: is a transforming growth factor beta receptor activity
Aspect: molecular function
Evidence codes: IBA biological aspect of ancestor; IEA electronic annotation

Genes annotated directly (3):
- TGFBR1 (transforming growth factor beta receptor 1): enables, IEA
- ACVR1 (activin A receptor type 1): enables, IBA; IEA
- BMPR1A (bone morphogenetic protein receptor type 1A): enables, IBA; IEA
